CHLORMADINONE ACETATE
Homo sapiens, Probes & Drugs

Targets (17):
- ADORA3 (adenosine A3 receptor): biochemical pActivity 4.68
- ADRA1A (adrenoceptor alpha 1A): cellular pActivity 4.75
- ALDH1A1 (aldehyde dehydrogenase 1 family member A1): biochemical pActivity 4.9
- AR (androgen receptor): biochemical pActivity 8.13
- CHRM1 (cholinergic receptor muscarinic 1): cellular pActivity 5.01
- CHRM2 (cholinergic receptor muscarinic 2): biochemical pActivity 4.6
- CYP2C19 (cytochrome P450 family 2 subfamily C member 19): cellular pActivity 5.52
- FBXO3 (F-box protein 3): biochemical pActivity 4.75
- FTL (ferritin light chain): biochemical pActivity 4.85
- HIF1A (hypoxia inducible factor 1 subunit alpha): biochemical pActivity 7.0
- MAPK1 (mitogen-activated protein kinase 1): biochemical pActivity 5.3
- NPSR1 (neuropeptide S receptor 1): biochemical pActivity 5.3
- NR3C1 (nuclear receptor subfamily 3 group C member 1): cellular pActivity 7.59
- PGR (progesterone receptor): modulator; biochemical pActivity 8.52; drug target
- TBXA2R (thromboxane A2 receptor): cellular pActivity 4.55
- TGR: biochemical pActivity 4.4
- THRB (thyroid hormone receptor beta): biochemical pActivity 8.1
